Organism: Candida albicans SC5314
Source: Gene Ontology annotations
Aspect: biological process
Evidence codes: IEA electronic annotation

Genes annotated directly (1):
- CAALFM_C702780WA (Ran guanyl-nucleotide exchange factor): acts upstream of or within, IEA

Further genes annotated to more specific terms (1):
VPS4

GO term: mitotic nuclear membrane organization
A mitotic cell cycle process which results in the assembly, arrangement, or disassembly of the nuclear inner or outer membrane during mitosis.
Identifier: GO:0101024
Synonyms: nuclear membrane organization involved in mitotic nuclear division
Parent terms: is a nuclear membrane organization; is a mitotic cell cycle process; part of mitotic nuclear division
Child terms with annotated genes: mitotic nuclear membrane reassembly (1)
